Citrullinemia type II
Homo sapiens, Harmonizome dataset ClinVar Gene-Phenotype Associations

Citrullinemia type 2 is a severe subtype of citrin deficiency (see this term) characterized clinically by adult onset (20 and 50 years of age), recurrent episodes of hyperammonemia and associated neuropsychiatric symptoms such as nocturnal delirium, confusion, restlessness, disorientation, drowsiness, memory loss, abnormal behavior (aggression, irritability, and hyperactivity), seizures, and coma. (Orphanet Rare Disease Ontology, Orphanet_247585)

Link: http://www.omim.org/entry/603471
Set type: phenotype
Association: gene-phenotype associations by crowd-sourced curation
Measurement: genetic association by literature curation

Genes (1):
SLC25A13
